Organism: Homo sapiens
Source: Enrichr library Rummagene transcription factors
Set type: gene sets mined from supplementary tables of open-access papers
Resource: https://rummagene.com/

Genes (50):
- ABI3BP (ABI family member 3 binding protein)
- ADAM12 (ADAM metallopeptidase domain 12)
- APP (amyloid beta precursor protein)
- B4GALT1 (beta-1,4-galactosyltransferase 1)
- BGN (biglycan)
- CAV1 (caveolin 1)
- CCN1 (cellular communication network factor 1)
- CD44 (CD44 molecule (IN blood group))
- CFLAR (CASP8 and FADD like apoptosis regulator)
- COL1A2 (collagen type I alpha 2 chain)
- COL3A1 (collagen type III alpha 1 chain)
- COL4A1 (collagen type IV alpha 1 chain)
- COL5A1 (collagen type V alpha 1 chain)
- COL5A2 (collagen type V alpha 2 chain)
- COL6A1 (collagen type VI alpha 1 chain)
- COL6A2 (collagen type VI alpha 2 chain)
- COL6A3 (collagen type VI alpha 3 chain)
- COL7A1 (collagen type VII alpha 1 chain)
- CREB3L1 (cAMP responsive element binding protein 3 like 1)
- CTSS (cathepsin S)
- DCN (decorin)
- DDR2 (discoidin domain receptor tyrosine kinase 2)
- EFEMP2 (EGF-like fibulin extracellular matrix protein 2)
- FBLN2 (fibulin 2)
- FLRT2 (fibronectin leucine rich transmembrane protein 2)
- FSCN1 (fascin actin-bundling protein 1)
- IL6 (interleukin 6)
- ITGA3 (integrin subunit alpha 3)
- ITGAV (integrin subunit alpha V)
- ITGB2 (integrin subunit beta 2)
- LOX (lysyl oxidase)
- LOXL2 (lysyl oxidase like 2)
- LRP1 (LDL receptor related protein 1)
- MFAP2 (microfibril associated protein 2)
- MMP1 (matrix metallopeptidase 1)
- MMP14 (matrix metallopeptidase 14)
- MMP2 (matrix metallopeptidase 2)
- MMP9 (matrix metallopeptidase 9)
- NOTCH1 (notch receptor 1)
- NTNG2 (netrin G2)
- PDGFA (platelet derived growth factor subunit A)
- POSTN (periostin)
- PXDN (peroxidasin)
- SH3PXD2A (SH3 and PX domains 2A)
- SPARC (secreted protein acidic and cysteine rich)
- SPINT1 (serine peptidase inhibitor, Kunitz type 1)
- TGFBI (transforming growth factor beta induced)
- TGFBR1 (transforming growth factor beta receptor 1)
- THBS1 (thrombospondin 1)
- TNC (tenascin C)

Set: PMC8945617-advancesADV2020003661-suppl2.xlsx-S1-Table S1 Gene Sets Of OxPhos Inhibition Upregulated Gene Signatures In OCI-AML3 Cells Cocultured With MSCs RUNX2
Study: PMC8945617
